pigment binding
Mus musculus, Gene Ontology annotations

Binding to a pigment, a general or particular coloring matter in living organisms, e.g. melanin.

Identifier: GO:0031409
Parent terms: is a binding
Aspect: molecular function
Evidence codes: IDA direct assay

Genes annotated directly (1):
- Mrgpra1 (MAS-related GPR, member A1): enables, IDA PMID:30657454
